sphk2
Homo sapiens, Harmonizome dataset GeneRIF Biological Term Annotations

sphingosine kinase 2. This gene encodes one of two sphingosine kinase isozymes that catalyze the phosphorylation of sphingosine into sphingosine 1-phosphate. Sphingosine 1-phosphate mediates many cellular processes including migration, proliferation and apoptosis, and also plays a role in several types of cancer by promoting angiogenesis and tumorigenesis. The encoded protein may play a role in breast cancer proliferation and chemoresistance. Alternatively spliced transcript variants encoding multiple isoforms have been observed for this gene. [provided by RefSeq, Aug 2011] (NCBI Entrez Gene Database, 56848)

Set type: biological term
Association: gene-biological term associations from literature-supported statements describing functions of genes
Measurement: association by literature curation

Genes (7):
- PRKD1 (protein kinase D1)
- S1PR1 (sphingosine-1-phosphate receptor 1)
- S1PR2 (sphingosine-1-phosphate receptor 2)
- S1PR3 (sphingosine-1-phosphate receptor 3)
- S1PR5 (sphingosine-1-phosphate receptor 5)
- SPHK1 (sphingosine kinase 1)
- SPHK2 (sphingosine kinase 2)
